Organism: Homo sapiens
Source: Harmonizome dataset GO Biological Process Annotations 2025
Set type: biological process
Association: gene-biological process associations from curated gene annotations
Measurement: association by literature curation

Genes (22):
- WRN (WRN RecQ like helicase)
- TSPYL5 (TSPY like 5)
- MAP3K20 (mitogen-activated protein kinase kinase kinase 20)
- YAP1 (Yes1 associated transcriptional regulator)
- XRCC6 (X-ray repair cross complementing 6)
- CRYAB (crystallin alpha B)
- KDM1A (lysine demethylase 1A)
- TP53 (tumor protein p53)
- HSF1 (heat shock transcription factor 1)
- HRAS (HRas proto-oncogene, GTPase)
- SERPINA2 (serpin family A member 2 (gene/pseudogene))
- XRCC5 (X-ray repair cross complementing 5)
- RPL26 (ribosomal protein L26)
- DCUN1D3 (defective in cullin neddylation 1 domain containing 3)
- MEN1 (menin 1)
- TLK2 (tousled like kinase 2)
- LIG4 (DNA ligase 4)
- ATM (ATM serine/threonine kinase)
- FANCD2 (FA complementation group D2)
- PRKAA1 (protein kinase AMP-activated catalytic subunit alpha 1)
- MDM2 (MDM2 proto-oncogene)
- TMEM109 (transmembrane protein 109)

Gene set: response to gamma radiation
Any process that results in a change in state or activity of a cell or an organism (in terms of movement, secretion, enzyme production, gene expression, etc.) as a result of a gamma radiation stimulus. Gamma radiation is a form of electromagnetic radiation (EMR) or light emission of a specific frequency produced from sub-atomic particle interaction, such as electron-positron annihilation and radioactive decay. Gamma rays are generally characterized as EMR having the highest frequency and energy, and also the shortest wavelength, within the electromagnetic radiation spectrum. (Gene Ontology, GO_0010332)
Link: http://amigo.geneontology.org/amigo/term/GO:0010332
